nitrate reductase (cytochrome) activity
Escherichia coli K-12, Gene Ontology annotations

Catalysis of the reaction: 2 Fe(II)-[cytochrome] + nitrate + 2 H+ = 2 Fe(III)-[cytochrome] + nitrite + H2O.

Identifier: GO:0050140
Parent terms: is a nitrate reductase activity; is a oxidoreductase activity, acting on a heme group of donors, nitrogenous group as acceptor
Aspect: molecular function
Evidence codes: EXP inferred from experiment; IEA electronic annotation; NAS non-traceable author statement

Genes annotated directly (1):
- napA (periplasmic nitrate reductase subunit NapA): enables, EXP PMID:17130127; IEA

Complexes and other annotated entities (1):
- NapAB nitrate reductase complex: enables, NAS PMID:17130127
